iga immunoglobulin complex
Homo sapiens, Harmonizome dataset COMPARTMENTS Curated Protein Localization Evidence Scores

A protein complex composed of two identical immunoglobulin heavy chains of the IgA isotype and two identical immunoglobulin light chains, held together by disulfide bonds, and sometimes complexed with J chain or J chain and secretory component. An IgA immunoglobulin complex may be embedded in the plasma membrane or present in the extracellular space, in mucosal areas or other tissues, or circulating in the blood or lymph. (Gene Ontology, GO_0071745)

Set type: cellular component
Association: protein-cellular component associations by integrating evidence from manual literature curation
Measurement: association by literature curation

Genes (4):
IGHA2, IGHA1, JCHAIN, IGKV3-20
